# oocyte maturation

Organism: Bos taurus
Source: Gene Ontology annotations
Aspect: biological process
Evidence codes: IBA biological aspect of ancestor; IEA electronic annotation; ISS sequence or structural similarity

A developmental process, independent of morphogenetic (shape) change, that is required for an oocyte to attain its fully functional state. Oocyte maturation commences after reinitiation of meiosis commonly starting with germinal vesicle breakdown, and continues up to the second meiotic arrest prior to fertilization.

Genes annotated directly (3):
- A0A3Q1MGV5: involved in, IBA
- YTHDF2 (YTH N6-methyladenosine RNA binding protein F2): involved in, ISS; IEA
- ZAR1L (zygote arrest 1 like): involved in, IBA; ISS

Genes annotated directly: involved in, IEA (4):
- MOS (MOS proto-oncogene, serine/threonine kinase)
- PABPC1L (poly(A) binding protein cytoplasmic 1 like)
- RAB24 (RAB24, member RAS oncogene family)
- WASHC5 (WASH complex subunit 5)

Further genes annotated to more specific terms (4):
- EDN1 (endothelin 1)
- PGRMC1 (progesterone receptor membrane component 1)
- NPPC (natriuretic peptide C)
- EDNRA (endothelin receptor type A)

Identifier: GO:0001556
Parent terms: is a developmental process involved in reproduction; is a cell maturation; part of oocyte development
Child terms with annotated genes: meiotic cell cycle process involved in oocyte maturation (4)
